Organism: Danio rerio
Source: ZFIN single-gene phenotypes, by affected structure or process
Aspect: zebrafish anatomy

Genes whose perturbation gives this phenotype (4):
- acvrl1 (activin A receptor like type 1): (cell migration involved in heart development decreased occurrence) rk8Tg; ubs4Tg + MO3-acvrl1 ZDB-PUB-160612-8; (blood vessel endothelial cell migration process quality) rk8Tg; ubs4Tg + MO3-acvrl1 ZDB-PUB-160612-8; (constricted) pt505Tg + MO3-acvrl1 ZDB-PUB-160612-8; 8 more
- kmt2d (lysine methyltransferase 2D): (has extra parts of type angiogenic sprout) kmt2d<zy59/zy59>; la116Tg ZDB-PUB-190904-3; (immature) kmt2d<zy59/zy59>; la116Tg ZDB-PUB-190904-3
- nup88 (nucleoporin 88): (morphology) nup88<sa2206/sa2206> (AB) ZDB-PUB-181215-9
- tnnt2a (troponin T type 2a (cardiac)): (blood vessel endothelial cell migration process quality) rk8Tg; ubs4Tg + MO1-tnnt2a ZDB-PUB-160612-8; (cell migration involved in heart development decreased occurrence) rk8Tg; ubs4Tg + MO1-tnnt2a ZDB-PUB-160612-8; (increased amount) WT + MO1-tnnt2a ZDB-PUB-240511-6

Phenotype: aortic arch 1
Aortic arch that is part of pharyngeal arch 1. The paired aortic arch 1 arteries branch off of the ventral aorta, and empty into the right and left lateral dorsal aorta.
Identifier: ZFA:0005005
Synonyms: AA1; mandibular aortic arch
Parent terms: is a aortic arch; part of pharyngeal arch 1
